Organism: Homo sapiens
Source: Harmonizome dataset HPO Gene-Disease Associations
Set type: phenotype
Association: gene-phenotype associations by mapping disease genes to disease phenotypes
Measurement: association by data aggregation

Genes (31):
TBX15, LIFR, RMRP, SMAD4, EZH2, SOX9, COL2A1, GATA1, DYM, FGFR3, FLNA, PCNT, ERCC8, CCBE1, ARSB, PCYT1A, COL11A2, B3GALT6, WDR19, RPS19, SLC26A2, HDAC6, TRAPPC2, CREBBP, WNT7A,
ERCC6, COL11A1, FLNB, RNU4ATAC, RUNX2, IHH

Set: hypoplastic ilia
Underdevelopment of the ilium. (Human Phenotype Ontology, HP_0000946)
Link: http://compbio.charite.de/hpoweb/showterm?id=HP:0000946
